Organism: Homo sapiens
Source: Enrichr library DSigDB
Set type: genes related to a drug: targets, kinase assay hits, perturbation signatures and literature links
Resource: http://tanlab.ucdenver.edu/DSigDB/DSigDBv1.0/

Genes (16):
- MIR21 (microRNA 21)
- AR (androgen receptor)
- RARB (retinoic acid receptor beta)
- BCL2 (BCL2 apoptosis regulator)
- MIR200A (microRNA 200a)
- PDCD4 (programmed cell death 4)
- CCND1 (cyclin D1)
- MIR22 (microRNA 22)
- NFE2L2 (NFE2 like bZIP transcription factor 2)
- PGR (progesterone receptor)
- PTEN (phosphatase and tensin homolog)
- NR3C1 (nuclear receptor subfamily 3 group C member 1)
- ESR2 (estrogen receptor 2)
- NR1I2 (nuclear receptor subfamily 1 group I member 2)
- VMP1 (vacuole membrane protein 1)
- ESR1 (estrogen receptor 1)

Set: Fenhexamid CTD 00004037
